# component 0 iModulon

Organism: Staphylococcus aureus USA300
Source: iModulonDB, dataset staph_precise
Method: independent component analysis of an RNA expression compendium

Member genes:
- treP (USA300HOU_RS02390): PTS ascorbate transporter subunit IIA [Carbohydrate transport and metabolism]
- treC (USA300HOU_RS02395): glucohydrolase [Carbohydrate transport and metabolism]
- gapB (USA300HOU_RS08940): aldehyde dehydrogenase [Carbohydrate transport and metabolism]
- glcB (USA300HOU_RS13765): PTS glucoside EIICBA component [Carbohydrate transport and metabolism]

Function: Trehalose Metabolism
Category: Carbon Source Utilization
Overlap with the known regulon: precision 50%, recall 67%
